Organism: Homo sapiens
Source: Harmonizome dataset Reactome Pathways 2024
Set type: pathway
Association: protein-pathway associations from curated pathways
Measurement: association by literature curation

Genes (92):
- BIRC6 (baculoviral IAP repeat containing 6)
- TPM3 (tropomyosin 3)
- AGO2 (argonaute RISC catalytic component 2)
- UBA52 (ubiquitin A-52 residue ribosomal protein fusion product 1)
- IL10 (interleukin 10)
- PRKAR1A (protein kinase cAMP-dependent type I regulatory subunit alpha)
- NPM1 (nucleophosmin 1)
- DCTN1 (dynactin subunit 1)
- PIK3R2 (phosphoinositide-3-kinase regulatory subunit 2)
- MAPK3 (mitogen-activated protein kinase 3)
- AGO1 (argonaute RISC component 1)
- TYK2 (tyrosine kinase 2)
- TPM4 (tropomyosin 4)
- HIP1 (huntingtin interacting protein 1)
- FRS3 (fibroblast growth factor receptor substrate 3)
- ATIC (5-aminoimidazole-4-carboxamide ribonucleotide formyltransferase/IMP cyclohydrolase)
- JUN (Jun proto-oncogene, AP-1 transcription factor subunit)
- ZAP70 (zeta chain of T cell receptor associated protein kinase 70)
- SQSTM1 (sequestosome 1)
- RB1 (RB transcriptional corepressor 1)
- DNMT1 (DNA methyltransferase 1)
- NOTCH1 (notch receptor 1)
- RANBP2 (RAN binding protein 2)
- MAPK1 (mitogen-activated protein kinase 1)
- SKP1 (S-phase kinase associated protein 1)
- RBX1 (ring-box 1)
- STAT1 (signal transducer and activator of transcription 1)
- PIK3CB (phosphatidylinositol-4,5-bisphosphate 3-kinase catalytic subunit beta)
- ZC3HC1 (zinc finger C3HC-type containing 1)
- AGO3 (argonaute RISC catalytic component 3)
- MAPK9 (mitogen-activated protein kinase 9)
- RPS27A (ribosomal protein S27a)
- JUNB (JunB proto-oncogene, AP-1 transcription factor subunit)
- EIF2AK3 (eukaryotic translation initiation factor 2 alpha kinase 3)
- KLC1 (kinesin light chain 1)
- GRB2 (growth factor receptor bound protein 2)
- PPM1B (protein phosphatase, Mg2+/Mn2+ dependent 1B)
- EEF1G (eukaryotic translation elongation factor 1 gamma)
- FN1 (fibronectin 1)
- STRN (striatin)
- RPS6 (ribosomal protein S6)
- ALK (ALK receptor tyrosine kinase)
- TFG (trafficking from ER to golgi regulator)
- MYH9 (myosin heavy chain 9)
- MDM2 (MDM2 proto-oncogene)
- TP53 (tumor protein p53)
- SHC1 (SHC adaptor protein 1)
- TPR (translocated promoter region, nuclear basket protein)
- TNRC6C (trinucleotide repeat containing adaptor 6C)
- CUL1 (cullin 1)
- UBB (ubiquitin B)
- HDAC1 (histone deacetylase 1)
- STAT5A (signal transducer and activator of transcription 5A)
- FRS2 (fibroblast growth factor receptor substrate 2)
- MECP2 (methyl-CpG binding protein 2)
- EML4 (EMAP like 4)
- PLCG1 (phospholipase C gamma 1)
- IRF4 (interferon regulatory factor 4)
- MSN (moesin)
- LMO7 (LIM domain 7)
- MAPK8 (mitogen-activated protein kinase 8)
- WDCP (WD repeat and coiled coil containing)
- RRBP1 (ribosome binding protein 1)
- KIF5B (kinesin family member 5B)
- GCC2 (GRIP and coiled-coil domain containing 2)
- SEC31A (SEC31 homolog A, COPII component)
- CEBPB (CCAAT enhancer binding protein beta)
- GZMB (granzyme B)
- PRF1 (perforin 1)
- IRS1 (insulin receptor substrate 1)
- UBC (ubiquitin C)
- BCL11A (BCL11 transcription factor A)
- RNF213 (ring finger protein 213)
- CDKN1A (cyclin dependent kinase inhibitor 1A)
- ICOS (inducible T cell costimulator)
- PTPN6 (protein tyrosine phosphatase non-receptor type 6)
- AGO4 (argonaute RISC component 4)
- MCL1 (MCL1 apoptosis regulator, BCL2 family member)
- PPFIBP1 (PPFIB scaffold protein 1)
- VCL (vinculin)
- PIK3CA (phosphatidylinositol-4,5-bisphosphate 3-kinase catalytic subunit alpha)
- IL10RA (interleukin 10 receptor subunit alpha)
- CCNB1 (cyclin B1)
- TWIST1 (twist family bHLH transcription factor 1)
- IL22 (interleukin 22)
- STAT3 (signal transducer and activator of transcription 3)
- CARS1 (cysteinyl-tRNA synthetase 1)
- BCL2A1 (BCL2 related protein A1)
- PIK3R1 (phosphoinositide-3-kinase regulatory subunit 1)
- FOXM1 (forkhead box M1)
- MOV10 (Mov10 RNA helicase)
- CLTC (clathrin heavy chain)

Set: Signaling by ALK fusions and activated point mutants
Link: https://reactome.org/PathwayBrowser/#/R-HSA-9725370
